protein-disulfide reductase activity
Caenorhabditis elegans, Gene Ontology annotations

Catalysis of the reaction: a protein with reduced sulfide groups = a protein with oxidized disulfide bonds.

Identifier: GO:0015035
Synonyms: peptide disulfide oxidoreductase activity; peptide disulphide oxidoreductase activity; protein disulfide oxidoreductase activity; protein disulfide-oxidoreductase activity; protein disulphide oxidoreductase activity
Parent terms: is a disulfide oxidoreductase activity; is a catalytic activity, acting on a protein
Child terms with annotated genes: flavin-dependent sulfhydryl oxidase activity (5); protein-disulfide reductase (glutathione) activity (3); protein-disulfide reductase [NAD(P)H] activity (14)
Aspect: molecular function
Evidence codes: IBA biological aspect of ancestor; IDA direct assay; IEA electronic annotation; ISS sequence or structural similarity

Genes annotated directly (4):
- dpy-11 (Thioredoxin-related transmembrane protein 1): enables, IDA PMID:11874914
- png-1 (Peptide-N(4)-(N-acetyl-beta-glucosaminyl)asparagine amidase): enables, IDA PMID:17509531
- trx-1 (Thioredoxin-1): enables, IDA PMID:16387300; IEA; IBA
- ZK973.11 (Thioredoxin domain-containing protein): enables, ISS PMID:15623505

Genes annotated directly: enables, IBA (11):
coa-6, coa-7, dnj-27, glrx-21, glrx-22, pdi-6, txl-1, W01B11.6, Y49E10.4, Y55F3AR.2, ZC334.7

Genes annotated directly: enables, IEA; IBA (6):
ero-1, F11C1.1, F42H10.2, trx-4, ZK616.2, ZK616.3

Further genes annotated to more specific terms (19):
C30H6.8, C32D5.8, F17B5.1, F35G2.1, F47B7.2, F56C11.3, nxnr-1, R05H5.3, selt-1.1, selt-1.2, T05F1.11, T10H10.2, T28A11.13, trx-3, trxr-1, trxr-2, txdc-12.1, txdc-12.2, txdc-17
